Phenotype: enlarged caput epididymis
Species: Mus musculus
Database: Mouse Genome Informatics, Mammalian Phenotype annotations of single-gene genotypes
Description: increase in the average size of the head of the epididymis
Identifier: MP:0009249
Synonyms: increased caput epididymis size
Parent terms: is a abnormal caput epididymis morphology

Genes whose perturbation gives this phenotype (1):
- Hexb (hexosaminidase B): Hexb<tm1Grv>/Hexb<tm1Grv> PMID:9645704
